GO term: B-WICH complex
Species: Homo sapiens
Database: Gene Ontology annotations
Description: A chromatin remodeling complex that positively regulates histone H3 acetylation, in particular H3K9, by recruiting histone acetyltransferases to rDNA gene regions. Located in the nucleolus where it assembles on RNA Polymerase I (Pol I) and possibly on RNA Polymerase III (Pol III) promoter and coding regions during early G1 phase and activates the post-initiation phases of Pol I transcription. May also activate RNA Polymerase II (Pol II) gene transcription. In mammals, B-WICH contains the WICH complex core of BAZ1B and SMARCA5, additional protein subunits and possibly rRNAs. Although it contains several catalytic subunits it is not clear which functions are carried out by the complex itself.
Identifier: GO:0110016
Parent terms: is a SWI/SNF superfamily-type complex; part of nucleolus
Aspect: cellular component
Evidence codes: IBA biological aspect of ancestor; IDA direct assay

Genes annotated directly (8):
- SMARCA5 (SNF2 related chromatin remodeling ATPase 5): part of, IDA PMID:16603771
- ERCC6 (ERCC excision repair 6, chromatin remodeling factor): part of, IDA PMID:16603771
- DEK (DEK proto-oncogene): part of, IDA PMID:16603771; IBA
- DDX21 (DExD-box helicase 21): part of, IDA PMID:16603771
- SF3B1 (splicing factor 3b subunit 1): part of, IDA PMID:16603771
- MYO1C (myosin IC): part of, IDA PMID:16603771
- MYBBP1A (MYB binding protein 1a): part of, IDA PMID:16603771
- BAZ1B (bromodomain adjacent to zinc finger domain 1B): part of, IDA PMID:16603771
